Organism: Homo sapiens
Source: miEAA, TransmiR Transcription factors precursor

microRNAs (42):
hsa-mir-10396a, hsa-mir-106b, hsa-mir-12136, hsa-mir-126, hsa-mir-1284, hsa-mir-1539, hsa-mir-25, hsa-mir-26a-2, hsa-mir-2909, hsa-mir-30b, hsa-mir-30d, hsa-mir-3128, hsa-mir-3151, hsa-mir-3164, hsa-mir-3165, hsa-mir-3175, hsa-mir-3188, hsa-mir-3191, hsa-mir-3610, hsa-mir-3648-2, hsa-mir-3666, hsa-mir-4448, hsa-mir-4485, hsa-mir-4512, hsa-mir-4660,
hsa-mir-4750, hsa-mir-5191, hsa-mir-548a-3, hsa-mir-6070, hsa-mir-630, hsa-mir-661, hsa-mir-6730, hsa-mir-6749, hsa-mir-6750, hsa-mir-6759, hsa-mir-6799, hsa-mir-6800, hsa-mir-6876, hsa-mir-7705, hsa-mir-877, hsa-mir-93, hsa-mir-9898

microRNA set: FOXP2
